Gene-disease associations from all sources, text mining included, DisGeNET
Organism: Homo sapiens
Each line gives the genes, then the name.

SALL4 -> Oculootoradial syndrome
MASP1, COLEC11 -> Oculopalatoskeletal syndrome
SMN1, SMN2, TRPV4 -> Oculopharyngeal Spinal Muscular Atrophy
GCG, PABPN1, MDRV, MYH2 -> Oculopharyngodistal Myopathy
ESR1, IL13 -> Oculorespiratory syndrome
COL9A3, COL9A2, DRD2 -> Oculoskeletal dysplasia
WNT10A -> Odonto-onycho-dermal dysplasia
PAX9 -> Odontodysplasia
AMELY, MMP20, ENAM, WDR72 -> Odontogenesis Imperfecta
HMGA2 -> Odontogenic myxofibroma
LRMP -> Odontogenic tumor, benign
APC, FGF3, CTNNB1 -> Odontoma
FGF3 -> Odontoma dysphagia syndrome
WNT10A -> Odontoonychodermal dysplasia
PKD1 -> Oedema vascular
LEP -> Oedematous pancreatitis
CCN4 -> Oesophageal carcinoma recurrent
FLI1, HGF, KRT14 -> Oesophageal fibrosis
CDKN2A, DEFB106A, DEFB106B, H3P10 -> Oesophageal papilloma
AVP, HTR1B -> Offensive aggression
ACHE -> Ogilvie Syndrome
SAG, GRK1 -> Oguchi Disease 1
MED12 -> Ohdo syndrome, Maat-Kievit-Brunner type
SALL4, CHN1, MAFB, HTC2 -> Okihiro Syndrome
CPB2 -> Old thrombus
WG -> Olecranon bursitis
LPAR1, SERPINF1 -> Olfaction Disorders
ALB -> Oligoanuria
CNGA3, RGS9, RGS9BP -> Oligocone trichromacy
IDH1, IDH2 -> Oligodendroglioma, IDH-Mutant and 1p/19q-Codeleted
AXIN2 -> Oligodontia-Colorectal Cancer Syndrome
ACE -> Oligohydramnios sequence
BCL2, PAX2 -> Oligomeganephronic hypoplasia of kidney
FUCA1, OCRL -> Oligosacchariduria
NR5A1, PDHA2 -> Oligosynaptic Infertility
PNPLA6, NT5E, HSP90B2P -> Oliver-McFarlane syndrome
TSEN54 -> Olivopontocerebellar hypoplasia, fetal-onset
TRPV3, MBTPS2, PERP, ALOX15, SAT1 -> Olmsted syndrome
GPC6, CD44, FZD2 -> Omodysplasia
FZD2 -> Omodysplasia 2
